Organism: Homo sapiens
Source: Gene Ontology annotations
Aspect: biological process
Evidence codes: IDA direct assay; IEA electronic annotation; IMP mutant phenotype; ISS sequence or structural similarity; NAS non-traceable author statement

Genes annotated directly (7):
- DHX9 (DExH-box helicase 9): involved in, ISS
- IFNLR1 (interferon lambda receptor 1): involved in, IDA PMID:12469119
- IL1B (interleukin 1 beta): involved in, IEA
- MMP12 (matrix metallopeptidase 12): involved in, IEA
- RNF216 (ring finger protein 216): involved in, IDA PMID:19893624
- TNFAIP3 (TNF alpha induced protein 3): involved in, NAS PMID:15142865
- USP17L2 (ubiquitin specific peptidase 17 like family member 2): involved in, IMP PMID:20368735

Further genes annotated to more specific terms (35):
ERCC6, PQBP1, HSP90AA1, AIM2, SELENOK, STAT1, MUL1, TRIM22, IL23A, IL12RB1, SIN3A, EIF2AK4, TRAF3IP2, CGAS, NT5C2, DTX3L, ZDHHC11, ZDHHC1, APOBEC3G, IL23R, MICB, ZC3H12A, APOBEC3F, MAVS, PML,
TARBP2, PARP9, TOMM70, RIGI, IL12B, PYCARD, STING1, TRIM44, LILRB1, TRIM6

GO term: regulation of defense response to virus by host
Any host process that modulates the frequency, rate, or extent of the antiviral response of a host cell or organism.
Identifier: GO:0050691
Synonyms: host regulation of antiviral response; regulation by host of antiviral response
Parent terms: is a regulation of defense response to virus
Child terms with annotated genes: positive regulation of defense response to virus by host (31); negative regulation of defense response to virus by host (4)
